Organism: Mus musculus
Source: Gene Ontology annotations
Aspect: biological process
Evidence codes: IBA biological aspect of ancestor; IDA direct assay; IEA electronic annotation; IMP mutant phenotype; ISO sequence orthology; ISS sequence or structural similarity

Genes annotated directly (21):
- Mtmr4 (myotubularin related protein 4): involved in, ISS; IBA; IEA; ISO
- Inpp5f (inositol polyphosphate-5-phosphatase F): involved in, IMP PMID:25869668; IDA PMID:25869669; IBA; IEA; 1 more
- Pten (phosphatase and tensin homolog): involved in, IEA; ISO
- Mtmr6 (myotubularin related protein 6): involved in, IBA; IEA; ISO
- Inpp5e (inositol polyphosphate-5-phosphatase E): acts upstream of or within, IDA PMID:10806194 | involved in, IEA; IBA
- Synj2 (synaptojanin 2): involved in, IEA; ISO
- Mtmr7 (myotubularin related protein 7): acts upstream of or within, IDA PMID:12890864 | involved in, IEA; IBA
- Fig4 (FIG4 phosphoinositide 5-phosphatase): involved in, IEA; IBA
- Synj1 (synaptojanin 1): acts upstream of or within, IMP PMID:10535736; IMP PMID:18591654 | involved in, IEA; ISO
- Mtmr2 (myotubularin related protein 2): acts upstream of or within, IDA PMID:16399794 | involved in, IBA; IEA; ISO
- Sacm1l (SAC1 suppressor of actin mutations 1-like (yeast)): involved in, ISS; IBA; ISO; IEA
- Mtmr3 (myotubularin related protein 3): involved in, ISS; IBA; IEA; ISO
- Inpp5b (inositol polyphosphate-5-phosphatase B): involved in, IDA PMID:9525932; IEA; ISO
- Pip4p1 (phosphatidylinositol-4,5-bisphosphate 4-phosphatase 1): involved in, IEA; IBA; ISO
- Ocrl (OCRL, inositol polyphosphate-5-phosphatase): acts upstream of or within, IDA PMID:9593760 | involved in, IEA
- Mtmr9 (myotubularin related protein 9): involved in, IBA
- Mtm1 (X-linked myotubular myopathy gene 1): involved in, ISS; IBA; IEA; ISO
- Inpp4b (inositol polyphosphate-4-phosphatase, type II): acts upstream of or within, ISO
- Pip4p2 (phosphatidylinositol-4,5-bisphosphate 4-phosphatase 2): involved in, IMP PMID:29378918; IEA; IBA; ISO
- Inpp5k (inositol polyphosphate 5-phosphatase K): acts upstream of or within, ISO PMID:12536145 | involved in, IEA; ISS; ISO
- Mtmr1 (myotubularin related protein 1): involved in, IEA; ISS; IBA; ISO

Genes annotated directly: involved in, IEA (9):
Inppl1 Bpnt1 Inpp5j Inpp5d Bpnt2 Inpp5a Impa1 Inpp1 Impa2

GO term: phosphatidylinositol dephosphorylation
The process of removing one or more phosphate groups from a phosphatidylinositol.
Identifier: GO:0046856
Synonyms: phosphoinositide dephosphorylation
Parent terms: is a phosphatidylinositol metabolic process; is a phospholipid dephosphorylation
